SIN3-related intellectual disability syndrome due to a point mutation
Homo sapiens, Orphanet rare diseases and associated genes

Identifier: ORPHA:500166
Parent terms: is a Witteveen-Kolk syndrome

Associated genes (2):
- SIN3A (SIN3 transcription regulator family member A): disease-causing germline mutation(s), PMID:27399968
- SIN3B (SIN3 transcription regulator family member B): disease-causing germline mutation(s) (loss of function), PMID:33811806
